# response to osmotic stress

Organism: Caenorhabditis elegans
Source: Gene Ontology annotations
Aspect: biological process
Evidence codes: IDA direct assay; IEA electronic annotation; IGI genetic interaction; IMP mutant phenotype

Any process that results in a change in state or activity of a cell or an organism (in terms of movement, secretion, enzyme production, gene expression, etc.) as a result of a stimulus indicating an increase or decrease in the concentration of solutes outside the organism or cell.

Genes annotated directly (17):
- daf-25 (Dauer abnormal formation protein 25): involved in, IMP PMID:21124868
- dmd-10 (Doublesex- and mab-3-related transcription factor dmd-10): involved in, IMP PMID:33665029
- osm-7 (uncharacterized protein): involved in, IMP PMID:16980399
- rnt-1 (Runt-related transcription factor rnt-1): involved in, IMP (occurs in intestine) PMID:22308034
- pmk-2 (Mitogen-activated protein kinase pmk-2;mitogen-activated protein kinase): involved in, IDA PMID:11703092; IEA
- osm-8 (Osmotic avoidance abnormal protein 8): involved in, IMP PMID:21253570
- nhr-31 (Nuclear hormone receptor family member nhr-31): involved in, IMP PMID:19668342
- swan-1 (WD_REPEATS_REGION domain-containing protein): involved in, IGI with swan-2 PMID:20940704; IMP PMID:20940704
- pmk-1 (Mitogen-activated protein kinase pmk-1): involved in, IDA PMID:11703092; IEA
- osm-11 (Notch ligand osm-11): involved in, IMP PMID:16980399
- elt-3 (Transcription factor elt-3): involved in, IGI with elt-2 PMID:20126308
- swan-2 (WD_REPEATS_REGION domain-containing protein): involved in, IGI with swan-1 PMID:20940704; IMP PMID:20940704
- pmk-3 (Mitogen-activated protein kinase pmk-3;mitogen-activated protein kinase): involved in, IDA PMID:11703092; IEA
- osm-6 (Intraflagellar transport protein 52 C-terminal domain-containing protein): involved in, IMP PMID:730048
- ssu-1 (Sulfotransferase ssu-1): acts upstream of, IMP PMID:30514845
- jmjc-1 (Bifunctional lysine-specific demethylase and histidyl-hydroxylase NO66): involved in, IMP PMID:20057358
- osm-5 (Intraflagellar transport protein 88 homolog): involved in, IMP PMID:27930654

Further genes annotated to more specific terms (23):
- mps-1 (MiRP K channel accessory Subunit)
- glr-1 (Glutamate receptor 1)
- lea-1 (Plant Late Embryo Abundant (LEA) related)
- dyf-11 (TRAF3-interacting protein 1)
- eat-4 (Major facilitator superfamily (MFS) profile domain-containing protein;putative vesicular glutamate transporter eat-4)
- odr-3 (Guanine nucleotide-binding protein alpha-17 subunit)
- jkk-1 (Dual specificity mitogen-activated protein kinase kinase jkk-1)
- wnk-1 (Serine/threonine-protein kinase WNK)
- sol-1 (Suppressor of lurcher protein 1)
- gpdh-2 (Glycerol-3-phosphate dehydrogenase;putative glycerol-3-phosphate dehydrogenase 2)
- grk-2 (G protein-coupled receptor kinase 2)
- flp-1 (SQPNFLRF-amide)
- sol-2 (CUB domain-containing protein)
- lin-48 (Transcription factor ovo-like homolog lin-48)
- tiar-2 (RRM domain-containing protein)
- tax-6 (Serine/threonine-protein phosphatase 2B catalytic subunit)
- gck-3 (Germinal center kinase 3)
- tdp-1 (Tar DNA-binding protein homolog 1)
- osm-10 (Major sperm protein)
- rnp-9 (RRM domain-containing protein)
- jnk-1 (Stress-activated protein kinase jnk-1)
- che-12 (Crescerin-like protein che-12)
- che-11 (WD_REPEATS_REGION domain-containing protein)

Identifier: GO:0006970
Synonyms: osmotic response; osmotic stress response
Parent terms: is a response to stress; is a response to abiotic stimulus
Child terms with annotated genes: hyperosmotic response (22); response to salt stress (1); cellular response to osmotic stress (4)
